Pathway: Glycogenosis, Type IC
Species: Homo sapiens
Database: PathWhiz, Enrichment Map gene sets
Identifier: PW121894

Genes (18):
PCK2 GPI SLC25A18 HK1 ENO1 BPGM ALDOB MDH2 PGAM1 GAPDHS GALM G6PC3 PANK4 FBP2 SLC2A13 TPI1 CAD MPC1
